retinopathy
Homo sapiens, Harmonizome dataset GWASdb SNP-Phenotype Associations

Any disease or disorder of the retina. (Experimental Factor Ontology, EFO_0003839)

Link: http://jjwanglab.org/gwasdb/gwasdb2/gwasdb2/go_trait/HP:0000488
Set type: phenotype
Association: gene-phenotype associations by manual GWAS curation
Measurement: genetic association by data aggregation from genome-wide association and other genetic association studies

Genes (111):
- KIAA0825 (KIAA0825)
- HS6ST3 (heparan sulfate 6-O-sulfotransferase 3)
- ARHGAP22 (Rho GTPase activating protein 22)
- LOC339529
- PLXDC2 (plexin domain containing 2)
- MYSM1 (Myb like, SWIRM and MPN domains 1)
- UCHL3 (ubiquitin C-terminal hydrolase L3)
- TBC1D4 (TBC1 domain family member 4)
- LMO7 (LIM domain 7)
- RBFOX1 (RNA binding fox-1 homolog 1)
- DAB1 (DAB adaptor protein 1)
- TMEM132D (transmembrane protein 132D)
- WRN (WRN RecQ like helicase)
- CYP27C1 (cytochrome P450 family 27 subfamily C member 1)
- AIG1 (androgen induced 1)
- ARHGAP42 (Rho GTPase activating protein 42)
- VEPH1 (ventricular zone expressed PH domain containing 1)
- TENM4 (teneurin transmembrane protein 4)
- INSR (insulin receptor)
- SGF29 (SAGA complex associated factor 29)
- CTIF (cap binding complex dependent translation initiation factor)
- NUPR1 (nuclear protein 1, transcriptional regulator)
- GRK5 (G protein-coupled receptor kinase 5)
- OSCP1 (organic solute carrier partner 1)
- LOC100506023
- COMMD6 (COMM domain containing 6)
- TVP23B (trans-golgi network vesicle protein 23 homolog B)
- CYP7B1 (cytochrome P450 family 7 subfamily B member 1)
- KLHL22 (kelch like family member 22)
- CEMIP (cell migration inducing hyaluronidase 1)
- ZNRF1 (zinc and ring finger 1)
- CREB5 (cAMP responsive element binding protein 5)
- PCSK2 (proprotein convertase subtilisin/kexin type 2)
- LOC728755
- HDAC9 (histone deacetylase 9)
- KAZN (kazrin, periplakin interacting protein)
- MALRD1 (MAM and LDL receptor class A domain containing 1)
- SULT1A2 (sulfotransferase family 1A member 2)
- AKAP11 (A-kinase anchoring protein 11)
- SPAG16 (sperm associated antigen 16)
- CACNA1C (calcium voltage-gated channel subunit alpha1 C)
- KRT74 (keratin 74)
- GNB3 (G protein subunit beta 3)
- USP5 (ubiquitin specific peptidase 5)
- LINC00477 (long independently transcribed non-coding RNA 477)
- LHFPL6 (LHFPL tetraspan subfamily member 6)
- TPI1 (triosephosphate isomerase 1)
- DPP10 (dipeptidyl peptidase like 10)
- LRRC23 (leucine rich repeat containing 23)
- HDAC4 (histone deacetylase 4)
- SVIL (supervillin)
- FRMD4B (FERM domain containing 4B)
- TSNARE1 (t-SNARE domain containing 1)
- PDE4B (phosphodiesterase 4B)
- NEDD4L (NEDD4 like E3 ubiquitin protein ligase)
- CACNA2D1 (calcium voltage-gated channel auxiliary subunit alpha2delta 1)
- PACRG (parkin coregulated)
- NPSR1 (neuropeptide S receptor 1)
- PTPRT (protein tyrosine phosphatase receptor type T)
- DNAI3 (dynein axonemal intermediate chain 3)
- CEP135 (centrosomal protein 135)
- COL5A1 (collagen type V alpha 1 chain)
- GRM7 (glutamate metabotropic receptor 7)
- RETREG1 (reticulophagy regulator 1)
- PIK3R5 (phosphoinositide-3-kinase regulatory subunit 5)
- PSORS1C2 (psoriasis susceptibility 1 candidate 2)
- CNTN1 (contactin 1)
- SLC9A9 (solute carrier family 9 member A9)
- PBX1 (PBX homeobox 1)
- CAMK4 (calcium/calmodulin dependent protein kinase IV)
- SERPINF2 (serpin family F member 2)
- FMN1 (formin 1)
- SLIT3 (slit guidance ligand 3)
- SNTG1 (syntrophin gamma 1)
- VWA8 (von Willebrand factor A domain containing 8)
- RPTOR (regulatory associated protein of MTOR complex 1)
- EGFR (epidermal growth factor receptor)
- INPP4B (inositol polyphosphate-4-phosphatase type II B)
- EPHB1 (EPH receptor B1)
- ZNF622 (zinc finger protein 622)
- NOD1 (nucleotide binding oligomerization domain containing 1)
- SGSM2 (small G protein signaling modulator 2)
- PCDH9 (protocadherin 9)
- ZBTB41 (zinc finger and BTB domain containing 41)
- ASIC2 (acid sensing ion channel subunit 2)
- LTBP1 (latent transforming growth factor beta binding protein 1)
- PHLPP1 (PH domain and leucine rich repeat protein phosphatase 1)
- CAMK1D (calcium/calmodulin dependent protein kinase ID)
- GDNF (glial cell derived neurotrophic factor)
- FAM204A (family with sequence similarity 204 member A)
- KLHL29 (kelch like family member 29)
- NID1 (nidogen 1)
- COL19A1 (collagen type XIX alpha 1 chain)
- JAKMIP1 (janus kinase and microtubule interacting protein 1)
- ERC2 (ELKS/RAB6-interacting/CAST family member 2)
- LOC349160 (uncharacterized LOC349160)
- ALMS1 (ALMS1 centrosome and basal body associated protein)
- SULF1 (sulfatase 1)
- NCKAP5 (NCK associated protein 5)
- EDIL3 (EGF like and discoidin domains 3)
- ADGRL3 (adhesion G protein-coupled receptor L3)
- ENOX1 (ecto-NOX disulfide-thiol exchanger 1)
- IL12RB2 (interleukin 12 receptor subunit beta 2)
- CNTN5 (contactin 5)
- CDH13 (cadherin 13)
- OTOGL (otogelin like)
- NPAS3 (neuronal PAS domain protein 3)
- VPS4B (vacuolar protein sorting 4 homolog B)
- AAK1 (AP2 associated kinase 1)
- NRG3 (neuregulin 3)
- CCDC102B (coiled-coil domain containing 102B)
